varicose ulcer
Homo sapiens, Harmonizome dataset GAD Gene-Disease Associations

Set type: disease
Association: gene-disease associations curated from genetic association studies
Measurement: genetic association by data aggregation from genome-wide association and other genetic association studies

Genes (14):
SDC4, HLA-B, LST1, F13A1, MMP12, ATP6V1G2, HLA-DRB1, NFKBIL1, LTA, SLC40A1, TNF, MCCD1, HFE, NRP1
